# diffuse cerebral and cerebellar atrophy - intractable seizures - progressive microcephaly syndrome

Organism: Homo sapiens
Source: GenCC gene-disease validity submissions

Genes (1):
- QARS1 (glutaminyl-tRNA synthetase 1): definitive (autosomal recessive, ClinGen) PMID:24656866 PMID:25432320; supportive (autosomal recessive, Orphanet) PMID:24656866; strong (autosomal recessive, G2P) PMID:24656866; strong (autosomal recessive, PanelApp Australia) PMID:24656866 PMID:25041233

Identifier: MONDO:0014335
